# Age-related cataract

Organism: Homo sapiens
Source: Enrichr library DisGeNET
Set type: genes associated with a disease
Resource: https://www.disgenet.org

Genes (44):
ATF4 ATF6 CASP3 CD14 CD19 CRYAA CRYAB CRYGD EPHA2 ERCC2 ERN1 GABPA GALK1 GSTK1 GSTM1 GSTM2 GSTM3 GSTO1 GSTO2 GSTP1 GSTT1 HPGDS HSF4 HSPA1B HSPA4
IL2 KEAP1 KL KLC1 LMNA MIRLET7B MTHFR NFE2L2 OGG1 PRDX6 SERPINE1 SIRT1 SLC16A12 SLCO6A1 TGFB2 TP53 TUG1 WRN XRCC1
